Organism: Candida albicans SC5314
Source: Gene Ontology annotations
Aspect: molecular function
Evidence codes: IEA electronic annotation

Genes annotated directly (1):
- FTR1 (high-affinity iron permease): enables, IEA

GO term: high-affinity ferrous iron transmembrane transporter activity
Enables the transfer of ferrous iron (Fe(II) or Fe2+) ions from one side of a membrane to the other. In high-affinity transport the transporter is able to bind the solute even if it is only present at very low concentrations.
Identifier: GO:0061840
Synonyms: high affinity ferrous uptake transmembrane transporter activity; high-affinity ferrous iron uptake transmembrane transporter activity
Parent terms: is a ferrous iron transmembrane transporter activity
